chordotonal neuron
Drosophila melanogaster, FlyBase phenotype annotations (phenotypic class, or the anatomical structure affected)

Sensory neuron of a chordotonal organ. The tip of its dendrite is associated with a rod-like structure called a scolopale rod.

Identifier: FBbt:00005222
Synonyms: ch neuron; scolopidial neuron
Parent terms: is a sensory organ cell; is a mechanosensory neuron; is a PNS neuron; part of peripheral nervous system
Child terms with annotated genes: scolopidial dendrite (11); larval chordotonal neuron (26); adult chordotonal neuron (9)

Genes whose perturbation gives this phenotype (11):
- ato (atonal): ato<3> PMID:7635049; ato<1> PMID:7635049; ato<1> PMID:10707972
- cato (cousin of atonal): cato<513> (increased number) PMID:20346138; cato<536> (increased number) PMID:20346138
- Dronc (Death regulator Nedd2-like caspase): Dronc<I29> (maternal effect, increased number) PMID:15800001
- DZIP1 (DZIP1): DZIP1<1> PMID:31821146
- Fam92 (Fam92): Fam92<1> PMID:31821146
- fd3F (forkhead domain 3F): fd3F<1> (embryonic stage) PMID:22698283
- numb (numb): numb<hs.PU> PMID:8313469
- Rcd4 (Reduction in Cnn dots 4): Rcd4<2> PMID:32543652; Rcd4<1> PMID:32543652
- rho (rhomboid): rho<5> PMID:2110920
- ttk (tramtrack): ttk<69.hs> (embryonic stage, heat sensitive) PMID:7748559
- Wdr92 (WD repeat domain 92): Wdr92<X2> (adult stage) PMID:29743191

Further genes annotated to more specific terms (39):
abd-A, aop, Bgb, btv, Cby, Cep89, Cep97, Cirl, Dhc1, Egfr, exd, gcm, hth, iav, INPP5E, insc, nan, Ndg, NetA, nompB, Oseg4, pain, pnt, Ppt1, rempA,
robo1, robo2, run, S, shot, sli, spen, spi, stl, tilB, trn, twy, unc, vvl
